ELF5 (E74 like ETS transcription factor 5)
Homo sapiens, ChEA3 tissue library, prostate

Content: genes co-expressed with the factor in samples of this tissue

Co-expressed genes (300):
PAGE1, MRPL57, CT45A10, PDHX, RP11-402P6.12, TAFA4, GRIN2C, EHF, KLHL35, DCAF6, MAGEA1, MAJIN, MPC2, WNT8B, SLC39A8, FUOM, CXorf49, CXorf49B, SLC25A33, GTF3A, KLK15, MRPS33, MICU2, PTPN20, ARHGEF26,
POLR1D, MESP2, HBQ1, NXF2B, RPL22L1, POMP, CNTNAP4, RP11-402P6.13, GPHA2, SLC9A2, ABCA17P, PIK3AP1, MTMR6, AIF1L, FOXRED2, RNF6, DDT, ACSL1, SLC43A1, DBT, TMEM135, RP11-61N20.3, DEGS1, PIGW, LNX2,
UQCRFS1, RP4-604G5.3, PIERCE2, CLPX, AP1S1, FRAT2, SAP18, NUCB2, PTGFR, MAGEA6, GSC, TUBA3E, ZDHHC20, MTCH2, HTR3A, SDHAF3, ETFA, DTWD2, SLC37A3, SLC27A2, FAM81A, PSTK, DLD, PRMT6, NVL,
IMMP1L, NUDT16L2P, LRFN2, ALOX15, GPR156, PDK3, COL26A1, AC243734.1, CMBL, PTER, CD163L1, RCC1, WDR3, ZP3, HAT1, QRICH2, GPAM, NLRP2, PRKACB, UMPS, CSAG1, MAGEA12, GTPBP10, STXBP5L, MTIF3,
NARS2, SAGE1, ATP5MJ, TEFM, MRS2, LRRC58, MTFMT, PCCB, ZBTB42, CFAP97, IFNL3P1, HARBI1, MAGEA2, FADS2, SLC16A14, NDUFAB1, TBCCD1, CEP70, MTARC1, TMEM70, MRPS14, SPC24, LYSMD2, KLRG2, FANCF,
FMC1, SYCE2, ZNF726, HSPA8, TMEM106C, PANK1, MRPL3, SPG21, RFC3, GCAT, ATP5PB, ANTKMT, GLYATL2, DLAT, ZAR1L, AFG3L2, IGHV3-38, DEPDC1, TOMM22, MFN1, ATP5F1C, TMEM97, SLC12A8, AK4, PUS3,
PNMA3, NDN, EIF3FP1, CT45A5, HPR, TNFRSF19, MAGEA3, NLGN1, MME, IL17D, RP11-895M11.2, DUSP9, CCDC177, ZIC5, IFT56, TLL2, NUDT19, PARVB, EID1, FBXO28, GLRX2, COPS3, ERVMER34-1, TBL2, AP002414.1,
OXSM, THAP5, COQ5, CKS2, GINS1, MRPL50, PIGK, SUPV3L1, NUDT8, PHF2P2, CLDND2, AIMP2, CCDC138, ACAT1, ETV2, SLIRP, MARS2, MTPAP, PDSS1, ELOVL5, GTF2H2B, BHLHA15, SLC35D4, CIAO2A, SMIM45,
PLPP1, HSPA14, SFXN1, RAB19, FAIM, ORC5, CALML4, ELP4, AC004381.6, POP4, AACSP1, YIF1B, NDUFS3, KCNE2, ZNF511, MCAT, PSMC2, PARPBP, MRPS17, TMEM210, HLTF, RP11-665C16.9, ZWILCH, RGS9BP, RAB3D,
UAP1, CCDC85A, C11orf71, SSBP1, TAF9, NDUFV2, ELL3, C2orf69, TMEM183A, EIF3K, MAGEA2B, ADCK1, ASNSD1, HOOK1, UQCRH, GPRIN2, TAF5, DLL3, AC093716.1, CNBD2, PMPCB, ECI2, SSX2IP, RPF1, MIEF1,
MRRF, BLMH, TFB2M, MRPL20, TIMMDC1, CPSF2, ANKRD46, MRPL40, GTF2H2, SCML2, UQCRC2, CBY3, CYB561, DNAJC22, CYB5A, PRDX3, PEX16, ZNF669, CCDC117, COA4, RPL21, VENTXP5, PRSS36, ABCC6P2, LYRM7,
FAM8A1, RMI1, GDI2, ABCB7, COX6C, LEO1, MBLAC2, RP11-566K19.8, GAMT, MRPL51, SLC25A13, RPL27, ISOC2, RP11-467L19.11, FAM218A, ATPAF1, EIF3M, CPT2, COX5A, BBS10, USP24P1, HAUS6P3, UBE3C, GTF2A1, GAPDHP52
